Organism: Homo sapiens
Source: Harmonizome dataset NURSA Protein-Protein Interactions
Set type: interacting protein
Association: protein-protein associations by co-occurrence of proteins in complexes recovered using IP-MS
Measurement: protein complex by immuno-precipitation followed by mass spectrometry

Genes (6):
SAAL1 SPAG9 AASDH PTPN1 H2BC3 TMEM200A

Gene set: SNW1
SNW domain containing 1. This gene, a member of the SNW gene family, encodes a coactivator that enhances transcription from some Pol II promoters. This coactivator can bind to the ligand-binding domain of the vitamin D receptor and to retinoid receptors to enhance vitamin D-, retinoic acid-, estrogen-, and glucocorticoid-mediated gene expression. It can also function as a splicing factor by interacting with poly(A)-binding protein 2 to directly control the expression of muscle-specific genes at the transcriptional level. Finally, the protein may be involved in oncogenesis since it interacts with a region of SKI oncoproteins that is required for transforming activity. [provided by RefSeq, Jul 2008] (NCBI Entrez Gene Database, 22938)
Link: http://www.ncbi.nlm.nih.gov/gene/22938
